microRNA set: DEFB126
Species: Homo sapiens
Database: miEAA, miRTarBase mature

microRNAs (1):
- hsa-miR-335-5p
